Curated Gene Ontology annotations of one organism
Evidence codes: EXP inferred from experiment; ISS sequence or structural similarity

D-fuconate dehydratase activity (molecular function, GO:0047818)
- araD (L-arabinonate dehydratase): enables, EXP PMID:27102126

L-arabinonate dehydratase activity (molecular function, GO:0050020)
- araD: enables, EXP PMID:27102126

galactonate dehydratase activity (molecular function, GO:0008869)
- araD: enables, EXP PMID:27102126

protein homodimerization activity (molecular function, GO:0042803)
- hemF (Oxygen-dependent coproporphyrinogen-III oxidase): enables, ISS

transaldolase activity (molecular function, GO:0004801)
- tal (Transaldolase): enables, ISS

Organism: Rhizobium leguminosarum bv. trifolii WSM2304
